Pathway: Ubiquinone Biosynthesis
Species: Rattus norvegicus
Database: SMPDB, Enrichment Map gene sets
Identifier: SMP0000065
Note: members projected from human orthologs

Genes (5):
- Coq6 (coenzyme Q6 monooxygenase)
- Coq2 (coenzyme Q2, polyprenyltransferase)
- Coq5 (coenzyme Q5, methyltransferase)
- Coq7 (coenzyme Q7, hydroxylase)
- Coq3 (coenzyme Q3 methyltransferase)
